Smarca5 (SNF2 related chromatin remodeling ATPase 5) (part 1 of 2)
Mus musculus, TFLink, small- and large-scale evidence

Targets (5763):
Psap 1700069L16Rik Il12b Lsm14b Arcn1 Nectin1 Golga4 Slc75a1 Sfxn1 Tkt Ndst3 Dcaf6 Leng8 Prdm9 Nme6 Clip1 Mbnl2 Ier2 Pcgf3 Stkld1 Actl6a Pvr Nifk Ybx1 Gpr146
Ccdc121 Zfp276 H2ac25 Taf6l Nuak1 Stat5a Clock Rapgefl1 Zfyve16 Wbp2 Pfkfb2 Mtres1 Zc3h14 Amfr Nlrx1 Rabgap1 Rapgef1 Dock5 Mrpl30 Mrps24 Ldah Acacb Dusp10 Ndfip2 Map3k7
Zfp428 Ccdc63 Rcbtb1 Usp18 Klhdc2 Sult6b1 Susd6 Timm17b Larp7 E4f1 Dnase1l1 Ctnnb1 Nif3l1 Gjb4 Plcg1 Prpf38b Pabpc1 Dtx2 Asf1b Sike1 Ift140 Clu Cpsf4 Cant1 Hnrnpdl
Lemd3 Sf3a1 Cdk18 Large2 Pspc1 Hoga1 App Sipa1 Trmt1 Lmf2 Gsk3b Xylb Adamtsl5 Pisd Garin5a Csdc2 Ift46 Fbxo9 Ttll11 Ppp4r3b Trex1 Mars2 Fkbp9 Upf3a Tnpo1
Ark2n Sbf1 Rab3gap2 Mapkbp1 Xrcc5 Vps35l Sirt3 Fam91a1 Eny2 Tomm40 Serinc3 Acsf3 Decr2 Selenow Rnf7l Hgsnat Pcnx1 Mpv17l Mrps16 Smc5 Aqr Tmem198b Prdx1 Mrps15 Tbck
Mta2 Atp5mf Prcp Ptprk Abcc10 Gba2 Denr Pcna H2ac22 Nrp1 Dynll1 Slc39a13 Zdhhc6 Mapkap1 Mrps2 Parn Vps45 Rab11fip2 Otud3 C2cd5 Itprip Ndufa9 Drap1 Snrpa Ice2
Ppdpf Rnase2a Ube2d2a Eapp Sap25 Minpp1 Csnk2a2 Slc22a15 Hps6 Ctu2 Sco2 Snap29 Nsd3 Gng11 A930002H24Rik Lrwd1 Gjc2 Atg7 Cox15 Ints6 Zhx2 Atg5 Utp6 Pepf Ccbe1
Smarcc2 Rabl6 Fgfr1 Sorcs2 Htra3 Sgk2 Tgm2 Phkb Ppp1r8 Heatr5a Oaz2 Wdr38 Btbd6 Srfbp1 Tlr2 Ndc1 Galk2 Sigmar1 Wnt9a Mrpl11 Pcsk4 Abitram Fam13b Trp53inp1 Ppp3ca
Tgif1 Zcchc24 Adm Elmo2 Acly Sppl3 Hrct1 Pes1 Dut Hnrnpa3 Fbxw2 Pfdn5 Arid1b Sbds Myl6 Ndufs7 Tm9sf3 Apc A330017A19Rik Klhdc4 Yipf1 Cep76 Pigq Ash2l Prdx2
Prpf39 Fnta Ppp1r9b Txndc9 Ephb4 Bcdin3d Dnajc19 Ctxnd1 Kcnab2 Timp3 Mapk3 Nudt16l1 Cibar1 Recql4 Cpne8 Ak9 Scrn2 Gpatch4 Marveld1 Wdr74 Slc30a5 Gm21969 Pomk Gfi1b Cul3
Ripk1 Shroom4 Ltbr Ncbp2as2 Atxn2l Scaf11 Slc36a1 Mapkapk5 Ccdc174 Kif9 Tasp1 Plec Abracl E2f7 Eef1akmt2 Ddx54 Ublcp1 Sox9 Cdc25a Fbxo31 Kdm6a Rhot1 Tmem245 Pmpca Pgs1
Eif3b Lyrm1 Actr10 Mbtd1 Idi1 Uqcc2 Selenom Zeb2 Txnl4a Deptor Tubb2a Gpr63 Tars1 Alms1 Secisbp2l Pced1a Nr6a1 Srsf4 Ptpa Zbtb45 Plekha5 Prkaa1 Ahsa2 Adamtsl4 Cacybp
Lipt2 Rpl27 Acsbg1 Ovca2 Cnih1 Hspd1 Nyap1 Mtmr9 Serpinb6b Blmh Rps21 Tanc2 Wipi2 Cramp1 Zfp148 Brk1 Mfn1 Xpo1 Itih1 Rabggtb Gtf2f2 Sars1 Bbc3 Trip4 Rfc2
Cldn34c1 Agtpbp1 Qki Mtap Tube1 Pex12 Prss36 Peli1 Zranb2 Ktn1 Rsl1d1 Ube2m Gtf2h5 Jdp2 P2rx3 Gga1 Rpl11 Apoo Srsf5 Qser1 Scgb1c1 Sgms1 Phlpp2 Exd1 Pitrm1
Ganc Nr4a3 Slc46a1 Mtch1 Erfe Rnf38 Rgs10 Haus5 Map4k4 Ssb Nae1 Ttc39a Polr2j Tpm1 Poc1b Kif23 Polr3d Zranb3 Zfp974 Trib3 Rbm14 Stx8 Ndufab1 Mettl15 Lxn
Stx18 Mitf Zfp622 Rad1 Kbtbd11 Gid4 Cdkl5 Zfp747 Wdr47 Abhd17b Tango6 Dis3l2 Tcerg1 Gm9936 Glipr2 Ninj2 Arl6 Srsf11 Mrpl34 Gphr Gspt1 Sec14l2 S100a16 Drc8 Tmem39a
Chka Sds Sema4c Mterf3 Hectd3 Angel1 Zbtb20 Zfp970 Ccne1 Slc36a4 Sart3 Cdc16 Lrp6 Zfp770 Pqbp1 Apba3 Pxk Adss2 Asb4 Prkd2 Cobll1 Ipo9 Rnf13 Rexo1 Wdr37
Zmym5 Ndufaf6 Mfge8 Gdnf Pros1 Tysnd1 Tsen15 Klf7 Cx3cl1 Gtf2e1 Yipf6 Ldha Zfand4 Ssbp1 Tmem79 Ythdf2 Cnnm2 Cdc37l1 Lpcat4 Crbn Cdk5r1 Whrn Shq1 Map2k2 Arl3
Triap1 Saal1 Rnf215 Atpaf1 Tmem175 Zfp384 Nthl1 Cops4 Ankrd55 Mcrip1 Rab33b Tars2 Rhd Zkscan3 Sulf2 Rwdd1 Rab27a Ppat Zmynd19 Otub2 Kpna3 Tnfsf9 Rsrc1 Baz2a Adprs
Rbfox3 Alcam Pim2 C2cd3 Fpgt Ube2v1 Snrpd2 Sult2b1 Uhrf2 Fam241b Arpc4 Sh2d3c Wdr81 Smarcal1 Tbc1d14 Acbd6 Lyrm2 Rnd1 Lrrc41 Pigo Dixdc1 Dpm2 Fbxo36 Skp2 Pdcd7
Cdon Med13l Dek Baiap2 Stat5b Rps15 Casp9 Rwdd4a Aasdh Mepce Isg20l2 Amdhd1 Apex1 Snu13 Zswim1 Gm3336 Sdf2l1 Ciao1 Csf1 Rpp14 Foxo6 Snx17 Cops5 Cnot2 Tle1
Synrg Svil Ankrd17 Mtarc2 Psmd6 Cryz Cdk5rap2 Mtg1 Eml4 Ece1 Pml Wwox Slco3a1 Gnl3 Ccdc122 Thumpd1 Brms1l Atg4c Stard9 Tgfb2 Atosb Abca7 Cnppd1 Abcd3 Amotl2
Ccnt1 Gm42957 Adamts2 Atf7 Tnfaip8l2 Rnasel Pex10 Rffl Zfp950 Aimp1 Lrpprc Brpf1 Rdh10 Lrrk2 Syn3 Pou2f1 Zfp560 Dlgap4 Nploc4 2200002D01Rik Gprc5b Col4a2 Tsr3 Tcf12 Smad6
Stim1 Rras2 Mllt10 Fnbp4 Wdr90 Gtpbp6 Eml3 Pstk Adamtsl3 Ptf1a Ogt Smarcd1 Ice1 Hoxc5 Maoa Gtf2a2 Pcx Lss Snx27 Lama5 Fam120b AI606181 Prkacb Ostm1 Gpr35
Capza2 Ddx51 Tfe3 Usp12 Pex11b Bad Zfp35 Tead2 Fbxo47 Eid2b Cdk13 Txndc11 Tbc1d22b Prdm1 Borcs7 Hhat Mboat7 Ago3 Pigl Emp2 Agfg2 Clcn6 Gltp Chd2 Dexi
Vegfc Pikfyve Mknk1 Zbtb1 Chmp2a Endou Esco1 Ark2c Cited2 Zbtb49 Dhx9 Abcd1 Vcan Ano6 Grk4 Sepsecs Nadk Zscan25 Slc27a4 Rfc3 Zfp668 Cog4 9530068E07Rik Nes Nek6
Psmd11 Gm20390 Eif3a Card19 R3hdm4 Catsper2 Zcchc2 Zfp282 H2ac23 Ywhah Camk2a Ssbp2 Lsr Parl Lyrm7 Bms1 Rab2b Rangap1 Snd1 Plin3 Pusl1 Pmpcb Ppif Gpam Morc4
Cox19 Armc10 Rnf41 Paqr4 Tuba1c Gas1 Mttp Fbxl17 Ddhd2 Cd9 Large1 Trim17 Dnajc22 Api5 Tmc8 Cd2ap Clcn4 Eif2s3x Tob2 Cdca3 Prps1l3 Sec23ip Podnl1 Taf1c Eed
Gprin3 Arpc3 Dennd6b Marchf5 Fam216a Def8 Stk4 Msh6 Fbxo46 Plekha2 Celf2 Aaas Chchd7 Cct5 Senp1 Dhrs13 Gbe1 Fbxo42 Dbp Zfp637 Btbd2 Espl1 Hipk3 Pgrmc2 Usp16
Cfap97d1 Hdhd3 Pdcl Slc1a5 Otop2 Polr1b Ccdc74a Zfp623 Stx4a Spg7 Uba2 Ddias Mms22l Drosha Scai Abhd14b Nfat5 Ifitm2 Tmem223 Ttpal Gm20695 Pole3 Fam53b Rassf5 Uimc1
Ppie Pitpnb Rrp7a Imp4 Emilin1 Aimp2 Cgnl1 Zc3h11a Myc Gpcpd1 Asphd1 Mrps34 Fbxl9 Fbxw8 Ddx23 Slc5a3 Coro2b Esr2 Ddb1 Ino80e Sav1 Snrpd3 Tfap4 Cox8a Agpat3
Dnlz Gmeb1 Gpd2 Mtnap1 Adat1 Kat2a Slc6a21 Asnsd1 Eef1a1 Esyt1 Nemp1 Nf2 Nop16 Washc1 Ifit1bl2 Ten1 Eci2 Hoxb9 Rps13 Dnajc5 Jmy Fut8 Clspn Ddx17 Hk1
Lonrf1 Nras Smpd4 Ncoa6 G430095P16Rik Chrdl2 Tmem116 Hmgn2 Wdr41 Plch2 Bbs5 Cdiptos Man2b2 Afmid Slc35c1 Rab22a Ppp1r21 Tmem161b Palm Flrt3 Usp3 Tut7 Arpc5l Ocel1 Slc25a22
Rita1 Gtf2i Slc20a1 Fam72a Alkbh7 Eral1 Prkar1b Wipf2 Sgk1 Mterf4 Nup155 Gm10300 Wtap Gabpb2 Traf6 Fdx1 Msantd3 Gpx4 Rps4x Ddx27 Prmt6 Pih1d1 Pbx3 Kmt2a Zfp661
Zbtb40 Catip Slx1b Ubqln4 Ifitm3 Fam221b Ndufaf8 Msrb3 Pias3 Ndufb7 Cyb5r1 Nfxl1 Rfc1 Glyr1 Dalrd3 Dicer1 Hif1an Tent4a Ang Gclm Tgfb1i1 Proser2 Rpl22 Dcst1 Gadd45a
Paqr6 Mbnl1 Dffb Oma1 Cdk16 Mcoln2 Arf1 Gm20503 Fan1 Frmd6 Ush1g Cdc34 Rac3 Zfp763 Slc30a4 Dbr1 Zfp865 Mmp14 Gnai3 Tmem138 Fam229b Rps29 Tmem183a Iqgap3 Cttn
Rc3h1 Nucb2 Abhd15 Ptcd3 Nosip Pcdhb14 Sardh Mrpl33 Lrrc8c Cnot1 Plcd3 Arhgef10l Ap3b1 Prdm4 Rsrp1 Gins3 Ccnd1 Armc5 Drg2 Rabl2 Mettl25 Rfesd Fasn Fndc3a Rpl7l1
Slc29a3 Dctn5 Brd10 Srp19 Dact3 Ido2 Mreg Rpl12 Mov10 Adam11 Eif4a2 Adamts5 Nktr Opa1 Adamts7 Nsmce1 Snrnp70 Tgfb3 Pkn2 Capzb Ezh2 Tfpt Rgma Phlda3 Gpatch3
Hnrnpab B4gat1 Rpn2 Tob1 Fcmr Dzank1 Zbtb7b Lnpep Krtcap2 Gemin4 Pym1 Depdc1a Slc48a1 Glod4 Tbc1d4 Rbmxl1 Cask Fnip2 Pbrm1 Ldb1 Camkmt Plpp3 Top1mt Hnrnph1 Rtn4
Copg2 Ube2l3 Coa5 Ttl Gm28778 Rbm17 Riox1 Rhod Pex5 Itpk1 Bmp1 Gnl3l Tyw2 Ccdc77 Epdr1 Gm17349 Tmem87b Armc1 Tbata Ndufa5 Ulk1 Haus1 Rbm33 Rab8b Vkorc1
Ncaph Ddost Ddx47 Cfap97 Pon2 Dbi Pnp Cwc27 Tmem62 Gfm2 Sec62 Mrpl3 Lhfpl2 Pik3c2b Dot1l Prr14l Ankib1 Lrrc46 Bcl10 Prkdc Kctd5 Naa12 Csk Usp8 Ptpn14
Ap5b1 Fam90a1b Dtymk Tm4sf1 Tmem70 Coro1a Stk10 Efr3a Ciao3 Rpl29 Senp6 Mettl8 Dock7 Usf3 Cox14 Fscn1 Ascc3 Hsp90aa1 Bnip3 Osgep Cdipt Pyroxd1 Paxip1 Ints14 Cip2a
Rps12 Depdc1b Taf4 Spg11 Fam110a H1f8 Wiz Bub1b Cav1 Tmsb10 Snx14 Rbms1 Mob1b Cblc Idua Dhrs9 Tmem230 Depdc5 Dock1 Rcc2 Fam50b Clasp1 Afap1 Sharpin Megf9
Slc52a3 Rap1gds1 Jun Cul4a Glra1 Wdr11 Itgb3bp Plekhh1 Vwf Ifngr1 Sec31a Hcfc2 Htra2 Rhof Abcb6 Snrpa1 Slc35e4 Rgl1 Tas1r1 Fzd7 Limk2 Gm9955 Cebpzos Gchfr Atp6v1a
Atp5f1d Zfp64 Bend6 Wrap53 Ppp4r2 Nbdy Eif2s1 Nsun6 Ski Ehd2 Islr2 Exosc7 Gpbp1l1 Reep3 Tle3 Snta1 Rchy1 Mrm3 Zfp740 Mrpl13 Ddx31 Sntb2 Slc4a7 Rbl1 Npc1
Rps6ka3 Tfeb Ctps2 Teddm2 Urb2 Snai2 Zc3hc1 Rnd2 Dnai2 Mtf2 Tesk2 Vcpkmt Tmco1 Klhl18 Kctd10 Foxp4 Vangl1 Capn2 Zbtb7a Oxsr1 Gigyf1 Ccny Trim71 Cdh24 Smo
Banp Cdkal1 Morn2 Dgkq Dpysl2 Zfp516 Sema6d Oxct1 Exog Ccnh Mrps33 Pcbp1 Rps27a Btbd8 Ctsa Popdc2 Tanc1 Dtx4 Nol11 Spred2 Cdip1 4930519G04Rik Pdss1 Agpat2 Nt5c1a
Rnf111 Ptov1 Atxn7l1 Efna1 Cdkn2d Asns Plpp5 Yy1 Trmt44 Tatdn3 Atad5 Mgat5 Cenpk Grep1 Thra Rbks Ncbp2 Zfp827 Sfxn2 Trim46 Ube2e1 Tmem222 Akr1a1 Tssk6 Psme4
Zfp646 Capns1 Tsr1 Parp9 Luc7l Chmp3 P2rx4 Cox7a2 Arl8b Rpl5 Wdr43 Arhgef12 Faf1 Fbxo7 Commd3 Kdm3a Tmem126b Rab18 Birc2 Anapc4 Hsd17b7 Wac Man2c1 Afp Cep120
Nipa2 Fam149b Cdk6 Sec16a Atf5 Nop14 Zfp688 Plp2 Picalm Spmip6 Micos13 Fbxo8 Dhx30 Pus3 Vps72 Dnajc30 Tirap Lrrc24 Ccdc59 Mdfic Tbc1d1 Csmd3 Notum Rpusd2 Scd1
Dag1 Plpp7 Zfp90 Pcnp Uhrf1 Atn1 Akap7 Twnk Arhgap28 Tlcd3a Foxp1 Pafah1b3 Zscan29 Snx7 Ppox C1d Lrrc14 Bsg Pipox Letm2 Ttc21b Asl Enc1 Mrgbp Fbxo34
Entpd6 Pjvk Ptpru Luzp1 Gabpb1 Ccnf Cdkn2c Kctd18 Arhgap23 Galr3 Slc9a5 Sfxn5 Etv3 Ssc5d Crat Phactr4 Rbx1 Rps24 Apba1 Hipk2 Cxxc5 H2ac7 Meltf Itgal Fam8a1
Setd1a Wdr76 Hmgxb4 Pde4a Nkapd1 Naglu Klhdc1 Mettl23 Ccnc Lpgat1 Srrm3 Gemin2 Eif3g Clec16a Tor2a Timcc Axl Nectin3 Tmem40 Zfp12 Ikzf2 Chordc1 Bhlhe40 Smarca4 Cab39l
Rtcb Cdh23 Ascc1 Prkab1 Lrrc27 Ing2 Unc5b Tspan17 Eif4h Dnph1 Gstm1 Vwa3a Dclk1 Mafg Dnajb6 Ube3b Ccar2 Rnf114 Lamb2 Kif5b Tada2b Atp5mc2 Osbpl10 Mrrf Dyrk2
Bcl3 Mapkapk2 Mllt11 Pop7 Ipo7 Cops9 Wfdc12 Cfap184 Tmem203 Tgfb1 Sh3bp1 Zbtb11 Zfp617 Nup153 Krr1 Tmem123 Hip1 Trmt112 Abcb9 Slc38a12 Zmym3 Gm14401 Vps50 Brat1 Rnf166
Nek4 Thbs1 Greb1l Zfp61 Mkrn3 Eif2ak2 Kptn Ppp1r12b Rela Ccser2 Cpt1c Cct7 Yars2 Clns1a Pcid2 Gpc6 Tram1 Ccdc107 Taf5 Trp53rkb Ggnbp1 Adamtsl2 Enpp4 Osbpl5 St6gal1
Rev3l Zfp639 Sucla2 Bst2 Cog1 Nelfa S100a6 Gm28043 Gdi1 Fam43a Siral2 Mcm4 Slbp Cklf Ndc80 Zfp768 Tmem106a Dph1 Hexim1 Psmg3 Slc25a3 Tmem131 Pald1 Mief1 Zswim6
Inava Mrps21 Stxbp2 Pdlim2 Cltc Irs2 Zmiz1 Pdgfra Ubr4 Me2 Scn3a Rassf7 Vps9d1 Crebzf Irgq Irak2 Tsc2 Tph2 Dnpep Cdc42bpb Ttc17 Rnf20 Txlnb Hoxa7 Klhl15
Lrrc51 Ilf3 Septin9 Snupn Cfap46 Ahnak Rnf115 Kansl2 Mrfap1 Ttc27 Xiap Mob3c Klhl10 Rnf6 Telo2 Alox8 Hif3a Pigw Vps33a Slc25a28 Bahcc1 Ptchd4 Naa25 Naa60 Wee1
Ppp2ca Snap23 Zfp212 Tbcel Zdhhc3 Galt Nphp3 Pik3cb Rbm19 Pimreg Fra10ac1 Smtn Zbed6 Efnb2 Ankrd46 Ist1 Tor1aip2 Galnt4 Ppwd1 Trpc4ap Inka2 Pcdhgb7 Pop4 Cyb5b Dbndd2
Dusp23 Defb13 Gprasp1 Polr3e Txndc15 Kiss1r Pxn Scrn3 Smpdl3b Abca2 Ocrl 4930519P11Rik Ttc5 R3hdm1 Hps1 Rab11fip1 Birc6 Meak7 Srsf7 Styk1 Tbpl1 Rab1a Katnal1 Bnip3l Itga6
Pfas Orai1 Dlg1 Rad54l2 Srsf2 Pomp Mrps18c Fcor Samtor Dtwd1 Mrps22 Cers5 Palb2 Kat8 Slc49a4 Usp37 Hemk1 Prpf3 Trp53inp2 Spopl Wbp4 Coasy Snx18 Rptor Prepl
Polr3a Cdc42ep3 Yipf2 Scfd1 Ttll5 Zfp236 Exoc5 Zfp277 Ldaf1 Vgll4 Dusp12 Alg12 Ccdc97 Lrrk1 Pkn3 Gfod2 Rab3gap1 Tspan9 Prpf40a Rnf213 Prpf4 B930094E09Rik Comp Atg101 Fdxacb1
Mettl18 Gli1 Trdmt1 Sgo1 Taf1d Zfp113 4930583I09Rik Cyb561a3 Msl2 Tpmt Ppp1r2 Rnf216 Gatad2b Mtx1 Atg4b Dmtf1 Itm2c Letmd1 Gcat Setd3 Slc39a6 Syt8 Hilpda Rnf103 Reps1
Taf5l Map1lc3b Ulbp1 Pxylp1 Cstad Trip10 Cirsr Irf2bpl Adra1b Gap43 Mroh1 Them4 Fmnl3 Arhgef11 Nckap5 Dnajc14 Galnt15 Mpv17l2 Tmem217 Snrnp27 Xab2 Txnl4b Cpq 9130008F23Rik Ambra1
Mafa Ppp1r14b Ly6g6g Cyth1 Fads2 Bloc1s1 Dgkd Prrc2c Scaf4 Cog5 Akap10 C1ra Tbx3 Clint1 Hdlbp Rasgrp2 Ppt1 Chadl Fam171b Pdik1l Pds5b Ggnbp2 Aif1l Pcolce Slc25a45
Cenpt Zfp46 Cbr4 Fam13a Tcf25 Leo1 Lmnb2 Rnf44 Pafah2 Tmem170b Gapvd1 Fam162a Nr1h3 Cntrl Sirt7 Prmt7 Brme1 Lsm14a D16Ertd472e Cdc42ep1 Pam Pole4 Fbxw11 Secisbp2 Elk4
Fam174a Setd1b Brca2 Galnt11 Znhit1 Hr Lrrc49 Cep135 Dact2 Arhgef37 Ndufb8 Vopp1 Mif4gd Tbc1d13 Arpc1a Zmpste24 Fam199x Cdk9 Pknox2 Tctn3 Jagn1 Hjurp Mindy2 Myo19 Pccb
Zfp503 Vpreb1a Neu3 Fxr1 Klhdc10 Rps8 Amz2 Dgkz Ramp1 Chst1 2310057M21Rik Dusp1 Mars1 Rbck1 Ndufa2 C130032M10Rik Dnajc25 Foxj2 Tfdp2 Shisa4 Dennd2b Top3b Ap1ar Stk11 Pkm
Katnbl1 Lsm11 H2ac6 Rps6kb1 Arl14 Ash1l Polr2m Rbpjl Pcdh18 Pms2 Prkcd Cnih4 Cog7 Usp47 Tmed3 Usp2 Mien1 Fbxl20 Ube2z Gars1 Phlpp1 Tln1 Bub3 Cul5 Atp5f1a
Sec61a2 Zfp994 Pask Slc12a2 Slc60a1 Grhpr Cmtm6 Thtpa Gdf5 Rnf11 Wdr93 Ccdc186 Kctd15 Taf6 Zfp82 Dmac2 Ttc4 Cdc42ep4 Zbtb7c Sos2 Lgr6 Nudt17 Prickle4 Acaa2 Ogn
Guf1 Qtrt1 Clpx Tent4b Bap1 Cdca2 Sil1 Nrxn2 Snx4 Pms1 Cep57 Rai14 Atp6v1d Phf13 Sf3b3 Ccnj Lrp8 Bcar1 Pink1 Mpc1 Dnajc5b Ptcd2 Gsap Fzd6 Bmi1
Napg Paip2b Gfm1 Ino80b Ubfd1 Zfp784 Slc33a1 Usp43 Tmem101 Rbbp6 Txndc17 Slc25a39 Ap4s1 Mast2 Atp5mj Sephs1 Tgfbr2 Hmgn5 Psmb2 Mrps5 C2cd2 Setd2 Aamp Lrsam1 Anp32a
Gm27029 Nufip2 Idh1 Slc35b2 Stard7 Rexo4 Phf14 Hist1h2ap Nudt8 Ercc4 Scyl2 Lrrc8a Tex2 Cdc14b Rpp30 Acad12 Dock11 Drc12 Lurap1l Tdrd7 Map3k14 Sugt1 Kif14 Pcdhb15 Ighmbp2
Etv1 Mfap1a Abtb1 Exoc6 Klf4 Fam171a1 Lingo1 Phldb2 Mfap3l Ttc9c Arl6ip6 Fars2 Wdr4 Ift38 Apaf1 Gramd1b Zfp760 Scarb2 Syne4 Gm10447 Gm11175 Kank2 Nav1 Hnrnpa0 Snrpd1
Cops7b Helq Rnf224 Gm10382 Rnft1 Kalrn Pip4p1 Parvb Nhlrc3 Rab8a Plin4 Bdkrb1 Cebpd Pcbd2 Frk Slc25a20 Inpp5b Znhit6 Ncaph2 Anp32e Wasf1 Crabp2 Trim47 Dctn6 Diaph1
Pogz Rhbdf1 Spindoc Rab6a Ipo4 Snx19 Iqcg Bace1 Mob3b Marchf3 Klhl11 Syne3 Tsen54 Gm20458 Chac1 B3gnt7 Col26a1 Cct8 Tfip11 Mob4 Nsmce3 Bri3bp Rpl21 Gpt2 Sdc2
Taf3 Clhc1 Map3k6 Sar1b Tfr2 Tmcc2 Rps19 Timm21 Zfp850 Ap3m2 Foxs1 Actr3 Tk1 Rit1 Zfp266 Pik3c2a Naa30 Sec16b Epb41l3 Hsd17b4 Aph1a Lhfpl6 Mrpl10 Zfp777 St3gal4
Map3k20 Ginm1 Cep63 Rapsn Fkbp7 Uqcrfs1 Zbtb26 Smim5 Dgat1 Lcn5 Zdhhc9 Htr6 Zfp58 Cnnm4 Ndufb9 Ccdc25 Ercc2 Endov Selenoh Zmym2 Ankrd39 St6galnac6 Fut10 Urod Ptges
Lap3 Pola1 Zfp219 Pycr1 Dis3l Slc44a1 Slain2 Foxk1 Ell2 Tyw3 Tox4 Rpl3 Cyp20a1 Hspe1 Ccz1 Cdk5rap1 Tnfaip3 Nek3 Cul9 Col23a1 Pex13 Shld2 Spryd7 Cab39 Nudt16
Pja2 Zgrf1 Pradc1 Gabarapl1 Ccdc83 Cox6c Fn1 Slc60a2b Ifi30 Hexb Las1l Pecr Dusp7 Uggt2 Ap5s1 Rcor2 Ndufc1 Rmnd5b Ccdc17 Psmc1 Taf15 Trpm7 Sertad1 Mcee Gm9958
Mphosph10 Mthfd1l Abcd4 Tyw5 Xxylt1 Apobec3 Ube4a Pih1d2 Rpl32 Ubxn6 Urgcp Dagla Pik3r1 Bicdl1 Slc23a2 Lmtk2 Dazap2 Eif2b4 Meis3 Anxa5 Ssr4 Rpgr Inip Osbpl1a Arhgef1
Rps27l Rsrc2 Dnhd1 Jmjd6 Klc1 Stx16 Mctp1 Fibp Pemt Glb1 Ssbp3 Polr2i Dera Slc39a11 Dipk1a Otud4 Tbl2 Magi3 Mgst1 Prdm10 Acaa1a Srpra Atxn2 Mrpl35 Amdhd2
Gmps Ccng2 Tspan5 Efcab9 Tacc1 Acer3 Zfp36 Prim2 Setd5 Ass1 Alkbh1 Uqcrc1 Kat6a Supv3l1 Rpl4 Zfp365 Sgsm2 Mrc2 Cabin1 Alkbh5 Yap1 Pus10 Emc1 Lctl Polr2c
Ube2l6 Pdzd7 Trip13 Tra2b Timm22 Gng12 Psmd13 Tent5d Mcf2l Usp42 Manea Sertad4 Rsph3b Zfp597 Hoxc9 Eef1akmt4 Rps9 Ppp2r5b Ppp3cc Ypel3 Agfg1 Zwilch Aars2 Wdr24 Slc25a32
Cers1 Pdcd2 Tjap1 9130213A22Rik Suv39h2 Emg1 Crybb3 Stam Tubd1 Mospd2 Rpl36a Dhx8 Slc12a7 Erp29 Pcf11 Ubap2 Ston1 Akr1b1 Shc1 Fus Crebl2 Ikzf5 Ppm1m Flywch1 Rrbp1
Itpka Kyat3 Edem3 Pfdn2 Rapgef3 Zfc3h1 Qtgal Rsf1 Dusp28 Plin2 Actr6 Cenpv Ampd2 Tmem147 Zfp397 Twf1 Arl6ip5 Chd6 Grk2 Nup50 Sec61bl Ttc39d Tlk1 Slc4a2 Zbtb37
Chst11 Cpne3 Focad Itpkc Baz2b Dhcr7 Zfp598 Primpol Chd8 Thoc7 Ppfia3 Plag1 Trappc2b Prrc2b Zfp119a Fam53c Eef2k Gm9922 Gm3468 Hdac5 Epn3 Cep164 Rfx3 Slc49a3 Calm1
Nsf Axin1 Ric8a Lyrm4 Ripor3 Wdr70 Lgals1 Gart Phka2 Zfp280b Maf1 Plekhs1 Cipc Myo7a Iscu Usp5 Dnajb4 Wnk1 Tm9sf1 Map4 G3bp2 Lats2 Agk Prune2 Mcu
Pgls Slc22a21 Zfyve21 Zfp558 N4bp2l2 Gnl2 Zfp687 Ing4 Tsfm Mblac2 Sgo2 Fis1 Ubl3 Fam227b Styx Bak1 Hace1 Zcchc7 Ddi2 H2ax Srcap Surf4 Bag5 Pidd1 Kiaa0100
Bop1 Taf4b Zfp663 Tmem8b Alkbh6 Rbm27 Pak3 Itga8 Cilk1 Rrn3 Nsun5 Pum3 P3h4 Zfp809 Mark3 Clptm1l Txnrd1 Dnah17 Tufm Rundc1 Lonp1 Zfp609 Mrtfb Flnb Maml3
Hdhd2 Smchd1 Cnst Parp11 Nsmce4a Acp2 Zdhhc4 Grina Safb Flt3l Crcp Gtf2h2 Rpa1 Raly Pnkd Per1 Nom1 Borcs5 Scara5 Rrp1 Atp5mc3 Slf2 Pkig Spata2 Spag5
Zbtb34 Ube2v2 Ubr3 Jrk Lrrc74b Arih2 Gm11042 Pigz Rpl36 Tor1aip1 Igf2bp1 Pcdh9 Atrn Smim33 Psmc6 Tmcc3 Rdh5 Mapk1ip1l Slc22a23 Mgme1 Pot1a Pde12 Tmem69 Snrpb Mid2
Polr3b Mettl5 Rbm38 Gm20715 Tmem167 Ndufs2 Myo5a Trio Haus8 Dcaf8 Uba52 Atp1b1 Slc25a23 Eef1g Adnp Atp10a Lrrc20 Rabl3 Kdm3b Pnpla7 Slc7a5 Gm26938 Lrrc59 Xrcc4 Dnajc17
Dst Them6 Coq5 Cep44 Plekhm2 Pacrgl Spred3 Rbm43 Endod1 Arl15 Polr3g Abtb3 Srsf10 Adam15 Atpaf2 Heg1 Atg10 Satb2 Top1 Haus7 Uqcrc2 Tagln2 Aldh3a1 4930558K02Rik Hmg20b
Pan3 Pex1 Bud31 Cyb5r3 Kctd21 Spag4 Med20 Usp20 Zfp111 Cenpi Mtdh Abcf3 Tfb2m Appl2 Lpin3 Rsbn1l 3110001I22Rik Macrod2 Mlkl Krit1 Rcc1 Slc30a7 Dnttip2 Ccni Ccdc38
Slc33a2 Triobp Etnk1 Fhod3 Gm28042 Xpnpep1 Cpne7 Mrpl53 Smim12 Ints1 Clcn7 Dennd10 Bivm Psmc4 Elapor1 Scn5a Cacnb3 Bcl2l11 Lrrc75a Samd4 Sys1 Gbp4 Tnfaip2 Homer3 Cdc6
Dync1li2 Nub1 Nkap Dido1 Pakap Kpna2 Serpinh1 6430548M08Rik Mapk8ip3 Sfpq Cpox Fbxw4 Adamts6 Garre1 Ndrg4 Pds5a Slc39a14 Chmp6 Psg16 Pex16 Aak1 Zfp941 Dctpp1 Itgb1bp1 Malsu1
Sat1 Cdk10 H3-3a Acbd4 Bcar3 Zswim7 Dbil5 Il1r1 Ubxn2b Klhl25 Sclt1 Adgrl1 Adck5 Mapre2 Mbnl3 Med12 Stmn1 Slc41a2 Ddx21 Nrtn Bcl9l Ywhag Fkbp14 Nt5dc3 Sh3glb1
Ube2c Ikbkg Zyg11b Ephb3 Trub2 Sod2 Anapc2 Col1a1 Emc3 Lamp1 Polr2k Cenpu Extl3 Snx21 Arl6ip4 Rmnd5a Unc45a Med7 Gmcl1 Nus1 Dvl3 Wdr3 Trmt10c Fkbp1a Plcd1
Cenpl Il6ra Lcorl Htra1 Tnrc18 H2ac4 Kiz Epg5 Zfp367 Nek7 Taf9 Steap1 Plxna2 Ncapd2 Stip1 Hdac10 Zmynd12 Cbl Acbd3 Nckap1 Unc50 Ccn5 Fancd2 D3Ertd751e Zfp65
Mef2a Arhgap22 Osmr Zfp708 Brd7 Tmem191 Cutc Otos Slc5a5 Ttc14 Pfn4 Psmf1 Rtraf Mettl21a Xaf1 Pmm2 Ppp2r1a Rnf149 B4galnt1 Pfdn4 Mrpl21 Faim Abi2 Zdhhc16 Ddx55
Wbp1 Cpsf1 Slc3a2 Msh2 Btf3l4 Gtse1 Tomm34 Rad52 Acot11 Foxo4 Nsl1 Nop56 Rcor3 Aarsd1 Ralgapa2 Ewsr1 Yy2 Dcp1a Fem1a Cops6 Rab37 Zfp40 Fam204a Tmem18 Lrrfip2
Ssh1 Dusp4 Zcchc4 Sfswap Rb1cc1 Donson Ppm1a Elovl5 Utp25 Tmem248 Zfp74 Serac1 Alad Id1 Rhoc Hmgb1 Map3k3 Fam174c Hax1 Ctr9 Thumpd2 St13 Jmjd7 Kctd6 Sybu
Ttll4 Tex30 Tecpr2 Golga7 Junb Npdc1 Nbn Rdh14 Ecpas Mindy1 Dcaf1 Armc6 Erg28 Itga2b Pdxdc1 Commd5 Son Slc41a1 Gpatch2l Rrh Rprd2 Psmb3 Tnpo3 Zfp580 Kdelr1
Eya1 Abce1 Stbd1 Fzd1 Txndc5 Ptcd1 Arl13b Mri1 Nat8f1 Ndufs3 Hepacam2 Gxylt2 Phf6 Rnf145 Pbx1 Cat Tigd5 Pcdhb11 Natd1 Ccdc71 Syngr1 Psmd9 Nfe2l2 Cry2 Fhip2a
Atp1a3 Ube2k Ubc Cyth3 Cideb Lemd2 Pgm3 Ywhaq Ccndbp1 Shroom3 Cemip2 Eif2b3 Arsk Pip4p2 Atp6v0a1 Ddrgk1 Mtmr14 Hps5 Pax6 Atg2b Lmo7 Sertad2 Map4k5 Abcc4 Repin1
Zbtb6 Pcyox1 Prpf6 Ncoa4 Ankrd9 Supt20 Ddx59 Ptpn3 Dcbld2 Rnf151 Cog2 Cpeb2 Mrpl15 Nsmce2 Armc7 Itgb1 Gm29427 Hdgfl3 Coq4 Tmem208 Dcph1 Tbcc Srrm2 Zfp62 Dars1
Aplp2 Kdelr2 Glis2 Kpna4 Zfp579 Acox1 Arl5b Tuba4a Chd1l Tax1bp1 Wbp11 Faf2 Ndufaf7 Ccdc15 Frg2f1 Tcea1 Kirrel3 Prpf18 Selenoi Gm9978 Cfap210 Ranbp3 Gm28557 Osbpl3 Traf3
Hk2 Ube2f Sfr1 Tbc1d22a Sipa1l1 Tada3 Sgcd Ddx56 Nectin2 Borcs6 Heatr6 Nudt1 Tab1 Ggta1 Dstyk Myh9 Shcbp1 Scarb1 Sap30l Nprl3 Kctd9 Timm44 Fkbp10 Atp9b Ap1g2
Eri1 Glg1 Pcmtd2 Drc3 Ermp1 Nufip1 Rusc1 Dhx15 Noc4l Ppm1k Carinh Dnajc15 Bcat2 Aox3 Abt1 Homez Gatb Erbb3 3300002I08Rik 1810024B03Rik Sh2b3 Fbxo22 Zwint Rbm15 Brd3
Antkmt Bnip1 Usb1 Aar2 Cdc14a Nipsnap2 Crls1 Rab13 Ipmk Slurp1 Ep300 Kctd3 Loxl4 Grpel1 Egln2 Vps28 Rab5a Crlf3 Pinx1 Mastl Ap5m1 Ndufb10 Sphk2 Ubn1 Tcim
Eprs1 Qdpr Rnf214 Lgr4 Herpud2 Gpr155 Schip1 Cyb5rl Pdrg1 Ufsp2 Gstcd Mpp2 Atxn7l3 Rcor1 Nfkbid Cirbp Ciao2b Celf5 Elp2 Snx5 Taf1b Ube2g2 Lrba Spata1 Slc16a1
Mcl1 Aldoa Polg Asb3 Zc3h4 Zfp438 Copb1 Naa20 Pip5k1c Impdh2 Mrps7 Sft2d1 Camk2b Fyttd1 Rhbdd3 Uevld Vps18 C1rb Esyt2 Nsfl1c Cebpb Stag2 Bloc1s5 Gak Slc7a6os
Trmt13 Brox Fancc Btbd3 Ak1 Trmt10a C1galt1 Tmem242 Zfp593 Kremen1 Fos Rab10 Psat1 Slfn3 Commd10 Gzf1 Cldn9 Rgs12 Nars1 Bcs1l Myo1h Marchf7 Ints10 Meaf6 Ints2
